Organism: Homo sapiens
Source: ChEA3 tissue library, liver
Content: genes co-expressed with the factor in samples of this tissue

Co-expressed genes (300):
RP11-93O17.2, HMGN1P14, SYT14, CELF5, RP11-43P5.1, FAM110D, RP5-994D16.11, ADRB1, UBTFL9, RP11-358L22.2, PCDHB1, CACNA1A, RPGRIP1, CSF2RA, CTD-2062F14.2, RP11-820K3.2, TRIM72, LLNLF-187D8.1, RNASEH2B, PPIL6, EYA1, PCNX2, DNAJB5P1, GCM1, CD3G,
MTHFD2P1, GPR85, SERAC1, LRRC37A, KIAA1210, CDKL1, PPM1N, BCDIN3D, DCUN1D3, RPS2P45, RP5-928E24.4, MYOG, DCLRE1C, ZNF284, RP11-350G24.2, OR7E148P, ALG14, EFR3B, ZNF688, RPS3AP46, LMO3, ZNF268, CPEB1, GBP1P1, USF1,
NEK8, RP11-435I10.5, RP11-112L18.1, GPATCH2, RAD52, MYO3B, GDPGP1, CNR2, SCRG1, CYCSP35, AC003002.6, TRIML2, ZNF70, EMX2, TOX4, GRIA4, HTATSF1P1, CNKSR2, FAM76A, TRO, WNT3, RP11-503N18.5, FBXL17, RP11-451G4.2, CDC42SE1,
ELAVL3, RPL3, SENP2, DPP6, RP11-113I24.1, PARD6B, CYP2T3P, ZNF333, GABBR2, FGF8, RSRC1, SCUBE1, RPL7AP64, BLTP3A, SFI1, RP11-154D6.2, SLC26A4, DDX43P1, RP11-344N17.6, RP11-346J10.3, RP5-1106H14.1, FAM110B, RPL23A, TIAL1, SLC25A48,
CBLIF, RP11-451O18.1, ERHP1, RBMXL3, PIGX, RP11-584P21.4, TIMM50, RP11-185O21.1, ARHGAP44, FAF2P1, RBM14-RBM4, RP11-308D16.1, AC091493.1, RP5-1121H13.1, OR7E55P, SUMO2P6, PGBD4, MAB21L1, MAGED4, MAPK6P4, MSX1, SUZ12P1, ZNF280B, AC009506.2, RP11-537I16.2,
RP11-54I5.1, MTCYBP15, ATP5PBP7, KRTAP5-4, RP11-708H21.1, CHST5, RP11-540D14.8, AC104297.1, KXD1, RNASEH1, NOP58, RP11-701H24.9, DBX1, ZNF100, NOP56, CTD-2033A16.2, CFAP157, RP5-862P8.3, ANKRD13D, IL5RA, PHB2, FGF18, SLU7, RP3-425C14.7, RP11-612J15.3,
AFG3L2P1, KLHL30, ZNF652, LNP1, SLC60A2P1, VDAC1P6, NXPE1, EIF1AXP2, GRM3, TRIM41, MIR9-1HG, SPATA17, C19orf44, ZNF26, KB-1247B1.1, ZSCAN23, RP11-146N23.1, SHOX, RP3-468K18.7, RP11-354K4.1, C10orf67, ZDHHC15, SNHG33, ZNF527, SLC30A7,
ZNF320, KB-1592A4.16, HINT3, RPL34P18, KLLN, ZNF546, MIMS1, RPS6P7, KCNK16, CEP83, AC083899.1, CDC5L, SMARCC2, FKBP9P1, KCNJ13, AC004386.4, RHD, CSKMT, RP11-552E4.3, CRB1, CCR4, NMD3, RPL9P16, STAG2, RP3-468K18.5,
TNFRSF13C, ATP4A, OR2A13P, ADCY9, RAD54L2, TNFSF13B, AC008686.1, KHDC1, TBR1, TPTE2P2, RP11-477G18.1, GS1-304P7.2, RP11-28P17.3, PSG2, BROX, THEM7P, RP11-420K10.1, UBE2V1P2, HAUS5, FABP2, UBTFL11, CTC1, ZRSR2, ZNF285, APOOP1,
PDGFA, KCNA4, ZSWIM1, KAT7, RAD51C, CTD-2554C21.1, RIPPLY3, CTD-2049O17.1, CPA2, MALRD1, AC007325.3, AC023491.1, ERCC4, SNHG32, KCNJ3, OR52W1, GDAP2, CCNDBP1, MMACHC, CEP152, RBFOX3, AC080125.1, CD47, MARCKSL1P1, RANBP1,
DNAJB12, ZNF414, PTCHD3P3, AC069368.3, C9orf78, WDR36, EEF1GP7, SDC3, TAF1D, IGFL2, SCAND3, CH17-125A10.1, CABYR, HOXD12, SRGAP2B, RP11-529H22.1, LRRC4C, U2AF1L4, RBMX, ADNP, KIF3B, H3C9P, FSD2, RPL6P21, MS4A2,
CACNA1D, RP4-713B5.2, RP11-111M22.2, DAAM1, BAG4, AP004290.1, SLITRK4, VAMP2, RP11-346C16.1, TFAP2B, RP4-569D19.5, PLAG1, BTF3L4P1, NPM1P46, C16orf54, UST, CEBPZOS, ROR1, ZNF280A, UBAP2, GNL3, ABC7-42418200C9.1, KB-1980E6.2, PDGFRL, DKC1

Transcription factor: ZNF66 (zinc finger protein 66)
